Disease: Treatment related leukaemia
Species: Homo sapiens
Database: DisGeNET, all sources
UMLS: C2825306
Class: Neoplastic Process

Score 0.1 to 0.3 (1):
- KMT2A (lysine methyltransferase 2A)

Score below 0.1, mostly text-mined (29):
TP53 RUNX1 CYP3A4 NCKIPSD BCR APC RUNX1T1 CREBBP DAPK1 EIF4E EPS15 FHIT FLT3 FN1 MGMT MLH1 MPO MSH2 OPN1LW TOP2A TOP2B PRDM2 HRX SOCS1 CLCA2
PRG4 SEPTIN9 PAG1 PCBP4
